# collagen fibril organization

Organism: Gallus gallus
Source: Gene Ontology annotations
Aspect: biological process
Evidence codes: EXP inferred from experiment; IBA biological aspect of ancestor; IEA electronic annotation; IMP mutant phenotype; ISA sequence alignment; ISS sequence or structural similarity; NAS non-traceable author statement

Any process that determines the size and arrangement of collagen fibrils within an extracellular matrix.

Genes annotated directly (9):
- CDH11 (cadherin 11): involved in, IMP PMID:17562872
- COL1A1 (collagen type I alpha 1 chain): involved in, NAS PMID:29853175; IBA; IEA
- COL1A2 (collagen type I alpha 2 chain): involved in, NAS PMID:29853175; IBA; IEA
- COL2A1 (collagen type II alpha 1 chain): involved in, EXP PMID:26059120
- COL5A1 (collagen type V alpha 1 chain): involved in, IBA; IEA
- LOXL2 (lysyl oxidase like 2): involved in, IBA; IEA; ISS
- OPTC (opticin): involved in, IBA; IEA
- P3H4 (prolyl 3-hydroxylase family member 4 (inactive)): involved in, IBA; IEA
- TGFB2 (transforming growth factor beta 2): involved in, ISS; IEA; ISA PMID:10401723

Genes annotated directly: involved in, IBA (11):
- SERPINH1 (serpin family H member 1)
- COL5A2 (collagen type V alpha 2 chain)
- PLOD2 (procollagen-lysine,2-oxoglutarate 5-dioxygenase 2)
- LOX (lysyl oxidase)
- DPT (dermatopontin)
- COL3A1 (collagen type III alpha 1 chain)
- CRTAP (cartilage associated protein)
- LOXL4 (lysyl oxidase like 4)
- P4HA1 (prolyl 4-hydroxylase subunit alpha 1)
- COL28A1 (collagen type XXVIII alpha 1 chain)
- PLOD1 (procollagen-lysine, 2-oxoglutarate 5-dioxygenase 1)

Genes annotated directly: involved in, IEA (8):
- ADAMTS12 (ADAM metallopeptidase with thrombospondin type 1 motif 12)
- ADAMTS19 (ADAM metallopeptidase with thrombospondin type 1 motif, 19)
- ADAMTS2 (ADAM metallopeptidase with thrombospondin type 1 motif 2)
- CYP1B1 (cytochrome P450 family 1 subfamily B member 1)
- DDR2 (discoidin domain receptor tyrosine kinase 2)
- GREM1 (gremlin 1, DAN family BMP antagonist)
- PXDN (peroxidasin)
- SERPINF2 (serpin family F member 2)

Complexes and other annotated entities (2):
- Collagen type I trimer: involved in, NAS PMID:29853175
- Collagen type II trimer: involved in, EXP PMID:26059120

Identifier: GO:0030199
Synonyms: collagen fibril organisation; fibrillar collagen organization
Parent terms: is a extracellular matrix organization
